Organism: Macaca mulatta
Source: Gene Ontology annotations
Aspect: molecular function
Evidence codes: IBA biological aspect of ancestor; IEA electronic annotation

Genes annotated directly (1):
- CMAH (cytidine monophospho-N-acetylneuraminic acid hydroxylase): enables, IEA; IBA

GO term: CMP-N-acetylneuraminate monooxygenase activity
Catalysis of the reaction: CMP-N-acetyl-beta-neuraminate + 2 Fe(II)-[cytochrome b5] + 2 H+ + O2 = CMP-N-glycoloyl-beta-neuraminate + 2 Fe(III)-[cytochrome b5] + H2O.
Identifier: GO:0030338
Synonyms: CMP-N-acetylneuraminic acid hydroxylase activity
Parent terms: is a oxidoreductase activity, acting on paired donors, with incorporation or reduction of molecular oxygen, another compound as one donor, and incorporation of one atom of oxygen
